LINC01914
Homo sapiens, Enrichr library lncHUB lncRNA Co-Expression

Set type: genes whose expression correlates most with the named gene across public RNA-seq samples
Resource: https://amp.pharm.mssm.edu/lnchub/

Genes (100):
AEN, ARHGAP28, BDKRB1, BNC1, BNC2, C1QA, C1QB, C1QC, C1R, C1RL, C1S, CALB2, CCDC80, CERS5, CLEC4D, CPA4, CPEB1, DCAF4L2, DDX4, DOCK11, DOK2, EFEMP1, ERVW-1, FOXS1, GAS1,
GFPT2, GIP, GPX8, HAS1, HCST, HDGFL1, HERC5, HHIP, HTRA4, IFFO1, IKBIP, IQCF1, KHDC3L, KIRREL1, LILRB4, LINC02898, LUZP4, MAN2B1, MDFIC, MKRN1, MRC2, NANOS3, NFKB2, NLRP9, NR6A1,
OLFML1, P3H1, PHC1, PHTF2, PIM2, PKDCC, PLEKHO1, PPM1M, PRG4, PROCR, PTCH2, PTGIS, PTPRQ, RAB40A, RBMS1, RBMXL2, RFK, RHEBL1, RNF17, ROR1, ROR2, SERPINH1, SIGLEC1, SLAMF8, SLC15A3,
SLC2A14, SLC66A3, SMTNL2, SOWAHD, SPATS2, ST7L, STX2, TBC1D2B, TBPL2, TCL1A, TCL1B, TGFB2, TGFB3, TIMP1, TOR3A, TPR, TYROBP, UROD, VRTN, WNT2B, ZAN, ZBED10P, ZNF641, ZNF705B, ZNF705D
